Transcription factor: HHEX (hematopoietically expressed homeobox)
Species: Homo sapiens
Database: ChEA3 tissue library, skin
Content: genes co-expressed with the factor in samples of this tissue

Co-expressed genes (300):
ICAM2, VWFP1, TIE1, RPL12P43, GIMAP1-GIMAP5, ECSCR, RP11-2G17.1, VWF, CDH5, ST13P21, GRAP, ROBO4, ISCA2P1, APLN, RP11-34E5.4, RP11-129O7.2, HHIP, RELN, RP11-159H22.1, BMP6, ATP5PDP1, PDE4DIPP1, KANK3, MMRN1, RPL4P2,
SH2D3C, RP11-641C17.1, RPL7P54, EIF1P2, RP11-259F16.3, EFEMP1, OR7E158P, EGFL7, RP11-404O13.4, NANOS3, TUBBP1, GAPDHP58, TAL1, TUBB8P5, RP11-54F2.1, DEFA7P, CTD-2501B8.5, RPL37AP8, DIPK2B, MFNG, AP000662.9, RPL34P18, CYCSP12, ATF4P4, RPL7P1,
GNG11, RPL18AP8, SLC30A3, STIP1P3, TXNDC5, RP11-302I18.1, FAM124B, ACTBP11, PSAT1P1, TMEM255B, ANGPT2, MTCO1P51, RP11-608O8.2, DNAJA1P2, NPM1P23, AC005740.4, PLSCR4, AC018738.2, TMEM52B, GAPDHP69, SEMA6B, FTLP5, GAPDHP75, RP11-195C7.3, ESM1,
RPSAP47, DLL4, RPL36AP15, PPIAP24, VAMP5, RPL21P7, RP11-778D9.4, TMEM235, CH17-12M21.1, FLT4, TAF9P1, TAF9P2, TM4SF18, AC091654.7, RP1-144F13.4, ESAM, RPL23AP29, CALM2P4, RP4-654C18.1, RPSAP19, EEF1A1P38, RP11-400K9.1, RPL17P43, RPL23AP22, EXOC6,
RP11-569A2.2, AC021876.4, RP11-889L3.1, RP11-331F4.1, RP11-16F15.2, RPL5P1, RPL19P1, RP11-560I19.2, CTA-253N17.1, RP11-1046B16.1, MTCYBP14, RPL10P15, RPL34P34, S1PR1, XRCC6P1, SEPTIN14P21, CETP, RP11-309P22.1, ALDOAP2, COL13A1, RPSAP29, CTD-2299E8.1, ERG, RP11-221H10.2, RPL3P11,
HNRNPA1P6, RPL24P7, RPL5P27, GAPDHP38, GAPDHP65, PEBP1P2, TCEAL9, RP11-45H22.2, MYLK2, ACTBP9, DKK1, PDGFB, RPL35P6, RP4-641G12.3, RP4-595K12.1, PPIAP23, LSM12, RP11-243J16.8, PTP4A2P2, CPED1, PSAT1P3, DNAJB4, RP11-415K20.1, LGALS14, PPIAP3,
LYL1, ARHGEF15, RPL21P127, RP11-169K16.8, EEF1B2P8, CTD-2566J3.2, RPL13AP6, RP11-297K7.1, DEPDC4, SHE, RP11-372E1.1, RP11-244F12.1, MTND4LP5, TCTA, RPS27P14, HNRNPA1P5, RPL12P34, RPSAP49, RP11-89B16.2, RP11-192C21.1, RP11-271K11.6, AC000089.3, RPL3P3, DTWD1, RPL15P20,
NPM1P21, RP11-553N16.1, SCARF1, RPL7P33, COX20P1, RPL3P5, AC024082.4, RP11-109L13.1, EEF1A1P28, RP11-75A9.3, RP11-134K1.2, FTLP2, HOXD1, RPSAP44, PPIAP11, ANXA5, FTH1P16, RPSAP39, CH17-478G19.2, GMFG, RPL3P9, EEF1A1P14, HNRNPA1P44, RP11-85G20.2, RPL15P2,
PLG, RPS16P9, AC008155.2, RP11-407P2.1, CAVIN2, EEF1A1P8, PHB1P16, LXN, RPL5P8, EDN1, SYNPO2L, CAP2, CTD-2267D19.4, ABCA4, COX6CP6, SOX18, SERBP1P6, RP11-709A23.2, NME2P1, ESRRB, CTA-246H3.11, TAF1L, RP11-481E4.1, ANXA2P1, RP11-537H15.4,
EIF4A1P4, RP11-20O24.4, PROX1, PAPSS2, RPL29P2, RP11-745O10.4, RPL34P23, RPL15P18, EEF1A1P36, FABP2, RP11-229M1.2, PIP4K2A, RP11-175P19.2, AC019050.1, RP11-118H4.1, RP11-163G10.2, TUBB8P2, RP11-224O19.4, AC006386.1, AC012005.1, USP50, PRR29, RP11-439L8.2, CLDN5, GAPDHP73,
OSTC, PSMA3, POLR2CP1, AC016734.2, BMX, ORMDL1, MAP7D3, ACTG1P15, PLAAT3, HSPA8P1, RPSAP53, C1orf115, EEF1GP8, RP11-100N21.1, RP11-36C20.1, RP11-133K1.1, MDS2, CLLU1, CTC-559E9.13, RP11-146N23.1, PIGUP1, TBX5, GJA4, EIF1P7, SLIT2,
EEF1A1P22, SUN3, AC139143.2, RP11-254A17.1, GSTO3P, RP11-278L15.6, DPM1, CAMK2A, AC068522.4, RPL5P29, AKR1B1P2, GAPDHP71, ARF4P1, RPSAP36, RP1-182O16.2, RNF7, ARF4, RP11-447L10.1, FAM74A3, EEF1A1P19, AC005522.6, RP5-878I13.1, SLC12A3, PPIAP7, RP5-988G15.1
